# Molluscum contagiosum virus subtype 1 MC093R (gene: MC093R)

Organism: Homo sapiens
Source: Enrichr library Virus-Host PPI P-HIPSTer 2020
Set type: human proteins that interact, or are predicted to interact, with a virus or viral protein
Resource: http://phipster.org/

Genes (24):
ARHGEF4, BAG3, BRCA1, ELAVL1, ESR1, GRB2, PAICS, PSMD4, RAB23, RAB27A, RAB27B, RALA, SFN, SRC, STAT1, STAT3, TP53, VHL, YWHAB, YWHAE, YWHAG, YWHAH, YWHAQ, YWHAZ
